axon degeneration
Mus musculus (genes given as human orthologs), Harmonizome dataset MPO Gene-Phenotype Associations

Link: http://www.informatics.jax.org/searches/Phat.cgi?id=MP:0005405
Set type: phenotype
Association: gene-phenotype associations from phenotyping studies of knockout mice
Measurement: association by various assays depending on phenotype

Genes (56):
- SCN8A (sodium voltage-gated channel alpha subunit 8)
- STXBP1 (syntaxin binding protein 1)
- CLN8 (CLN8 transmembrane ER and ERGIC protein)
- DST (dystonin)
- CACNA2D2 (calcium voltage-gated channel auxiliary subunit alpha2delta 2)
- UCHL1 (ubiquitin C-terminal hydrolase L1)
- TBCE (tubulin folding cofactor E)
- CHP1 (calcineurin like EF-hand protein 1)
- HSD17B4 (hydroxysteroid 17-beta dehydrogenase 4)
- NKX6-2 (NK6 homeobox 2)
- CNP (2',3'-cyclic nucleotide 3' phosphodiesterase)
- KLC1 (kinesin light chain 1)
- LRSAM1 (leucine rich repeat and sterile alpha motif containing 1)
- VEGFA (vascular endothelial growth factor A)
- OPA3 (outer mitochondrial membrane lipid metabolism regulator OPA3)
- SLC12A6 (solute carrier family 12 member 6)
- NMNAT2 (nicotinamide nucleotide adenylyltransferase 2)
- GALC (galactosylceramidase)
- REEP1 (receptor accessory protein 1)
- UCHL3 (ubiquitin C-terminal hydrolase L3)
- SOD2 (superoxide dismutase 2)
- USP14 (ubiquitin specific peptidase 14)
- CLN6 (CLN6 transmembrane ER protein)
- MAG (myelin associated glycoprotein)
- ABCD2 (ATP binding cassette subfamily D member 2)
- AFG3L2 (AFG3 like matrix AAA peptidase subunit 2)
- CISD2 (CDGSH iron sulfur domain 2)
- ASPA (aspartoacylase)
- ATP8A2 (ATPase phospholipid transporting 8A2)
- SLC9A1 (solute carrier family 9 member A1)
- UBE4B (ubiquitination factor E4B)
- PMP22 (peripheral myelin protein 22)
- DOCK3 (dedicator of cytokinesis 3)
- NEFH (neurofilament heavy chain)
- PLA2G6 (phospholipase A2 group VI)
- PSAP (prosaposin)
- CLCN1 (chloride voltage-gated channel 1)
- CNTF (ciliary neurotrophic factor)
- ALS2 (alsin Rho guanine nucleotide exchange factor ALS2)
- PLP1 (proteolipid protein 1)
- KIF1A (kinesin family member 1A)
- KCNJ10 (potassium inwardly rectifying channel subfamily J member 10)
- CLCN2 (chloride voltage-gated channel 2)
- CLP1 (cleavage factor polyribonucleotide kinase subunit 1)
- EPM2A (EPM2A glucan phosphatase, laforin)
- ABCD1 (ATP binding cassette subfamily D member 1)
- LPIN1 (lipin 1)
- STMN1 (stathmin 1)
- SPTBN4 (spectrin beta, non-erythrocytic 4)
- LYNX1 (Ly6/neurotoxin 1)
- NDUFS4 (NADH:ubiquinone oxidoreductase subunit S4)
- MTMR2 (myotubularin related protein 2)
- EPG5 (ectopic P-granules 5 autophagy tethering factor)
- GARS1 (glycyl-tRNA synthetase 1)
- NEFM (neurofilament medium chain)
- SPG7 (SPG7 matrix AAA peptidase subunit, paraplegin)
